Organism: Homo sapiens
Source: Harmonizome dataset HMDB Metabolites of Enzymes
Set type: metabolite
Association: protein-metabolite associations by manual literature curation
Measurement: association by literature curation

Genes (34):
- APOA1 (apolipoprotein A1)
- APOA4 (apolipoprotein A4)
- APOA5 (apolipoprotein A5)
- APOB (apolipoprotein B)
- APOC3 (apolipoprotein C3)
- APOE (apolipoprotein E)
- CD36 (CD36 molecule (CD36 blood group))
- CEL (carboxyl ester lipase)
- CES1 (carboxylesterase 1)
- CETP (cholesteryl ester transfer protein)
- CPT1A (carnitine palmitoyltransferase 1A)
- CPT1B (carnitine palmitoyltransferase 1B)
- CPT2 (carnitine palmitoyltransferase 2)
- DGAT1 (diacylglycerol O-acyltransferase 1)
- DGAT2 (diacylglycerol O-acyltransferase 2)
- LIPA (lipase A, lysosomal acid type)
- LIPC (lipase C, hepatic type)
- LIPE (lipase E, hormone sensitive type)
- LIPF (lipase F, gastric type)
- LIPG (lipase G, endothelial type)
- LPL (lipoprotein lipase)
- MGLL (monoglyceride lipase)
- MOGAT1 (monoacylglycerol O-acyltransferase 1)
- MOGAT2 (monoacylglycerol O-acyltransferase 2)
- MOGAT3 (monoacylglycerol O-acyltransferase 3)
- MTTP (microsomal triglyceride transfer protein)
- P4HB (prolyl 4-hydroxylase subunit beta)
- PLB1 (phospholipase B1)
- PNLIP (pancreatic lipase)
- PNLIPRP1 (pancreatic lipase related protein 1)
- PNLIPRP2 (pancreatic lipase related protein 2 (gene/pseudogene))
- PNPLA3 (patatin like domain 3, 1-acylglycerol-3-phosphate O-acyltransferase)
- PNPLA4 (patatin like domain 4, phospholipase and triacylglycerol lipase)
- SLC27A1 (solute carrier family 27 member 1)

Gene set: TG(18:0/22:1(13Z)/18:4(6Z,9Z,12Z,15Z))
Link: http://www.hmdb.ca/metabolites/HMDB45040
